# autosomal recessive spinocerebellar ataxia 25

Organism: Danio rerio
Source: Alliance of Genome Resources disease annotations
Evidence codes: IEA electronic annotation

An autosomal recessive cerebellar ataxia that has material basis in homozygous mutation in the ATG5 gene on chromosome 6q21.

Associated genes (1):
- atg5 (ATG5 autophagy related 5 homolog (S. cerevisiae)): implicated via orthology, IEA based on ATG5 (Hsa), ATG5 (Sce)

Identifier: DOID:0080259
Synonyms: SCAR25
Parent terms: is a autosomal recessive cerebellar ataxia
